Organism: Mus musculus
Source: miEAA, NPInter mature

microRNAs (2):
mmu-miR-320-3p mmu-miR-488-3p

microRNA set: NONMMUG013228
